Organism: Homo sapiens
Source: miEAA, Published cell specific mature

microRNAs (1):
hsa-miR-1257

microRNA set: Corneal epithelial cell
